Gene list: PMC4891818-srep27114-s5.xls-CSNK1E-symbol CSNK1E
Species: Homo sapiens
Database: Enrichr library Rummagene kinases
Study: PMC4891818
Set type: gene sets mined from supplementary tables of open-access papers
Resource: https://rummagene.com/

Genes (787):
AATF, ABCF1, ACADM, ACTA2, ACTB, ACTBL2, ADAR, AGAP3, AGL, AGO1, AGO2, AGO3, AHNAK, AIFM1, AKAP8, AKAP8L, AKAP9, ALB, ALYREF, AMPD1, ANXA7, AP1B1, AP2A1, AP2A2, AP2B1,
AP2M1, AP2S1, AP5Z1, APOBEC3B, APOBEC3D, APOBEC3F, APOBEC3G, APOBEC3H, ARAP3, ARF1, ARHGAP12, ARHGEF2, ARID1A, ARMC8, ASCC1, ASPH, ATP1A1, ATP2A1, ATP5F1A, ATP5F1B, ATP5F1C, ATXN2L, BAG2, BAG3, BAG4,
BAG5, BAZ1A, BCAS2, BCR, BOP1, BRIX1, BSG, BUD23, BYSL, C1QBP, CAD, CAPRIN1, CAVIN1, CAVIN2, CAVIN3, CCAR2, CCDC137, CCNK, CCT2, CCT6A, CDC37, CDC42BPA, CDC5L, CDCA8, CDH3,
CDKN2AIP, CFAP20, CHD2, CHD4, CHTOP, CIRBP, CKAP4, CLIP1, CLTC, CMAS, CPNE2, CPNE5, CPSF1, CPSF2, CPSF6, CPVL, CRY1, CRY2, CSDE1, CSNK1A1, CSNK1D, CSNK1E, CTCF, CTNNA1, CTNNB1,
CTNND1, CTR9, CTSB, CTTN, CUL5, CYFIP1, DAP3, DARS1, DAZAP1, DDB1, DDX1, DDX10, DDX17, DDX18, DDX21, DDX23, DDX24, DDX27, DDX31, DDX3X, DDX4, DDX41, DDX46, DDX5, DDX50,
DDX54, DDX55, DDX6, DECR1, DEK, DGKA, DHX15, DHX29, DHX30, DHX36, DHX57, DHX9, DKC1, DLAT, DNAJA1, DNAJA2, DNAJB11, DNAJC10, DNAJC9, DPF2, DSP, DST, DUSP23, DYNC1H1, DYNC1I2,
EBNA1BP2, EEF1A1, EEF1A1P5, EEF1A2, EEF1B2, EEF1D, EEF1G, EEFSEC, EFTUD2, EIF2AK2, EIF2B1, EIF2B5, EIF2S1, EIF2S2, EIF2S3, EIF2S3B, EIF3A, EIF3B, EIF3D, EIF3F, EIF3G, EIF3H, EIF3K, EIF3L, EIF4A3,
EIF5B, EIF6, ELAVL1, ELOA, ELP1, ELP3, EPB41L5, EPRS1, EPS15, ERI1, EWSR1, EXOSC10, EXOSC2, EXOSC3, EXOSC7, EXOSC9, FAM110A, FAM110C, FAM120A, FAM199X, FARSA, FASN, FAU, FGFBP1, FIP1L1,
FKBPL, FLII, FLNA, FLNB, FLNC, FMR1, FN1, FTSJ1, FUBP3, FUS, FXR1, FYCO1, G3BP1, G3BP2, GADD45GIP1, GAPDH, GAPVD1, GAR1, GART, GEMIN5, GLUD1, GLUD2, GLYR1, GNL2, GNL3,
GPATCH4, GPATCH8, GRSF1, GRWD1, GTF3C1, GTPBP1, GTPBP4, GYS1, GYS2, H1-0, H1-10, H1-2, H1-5, H2AZ2, HADHA, HADHB, HCFC1, HEXIM1, HNRNPA0, HNRNPA1, HNRNPA1L2, HNRNPA1L3, HNRNPA2B1, HNRNPA3, HNRNPAB,
HNRNPC, HNRNPCL1, HNRNPCL2, HNRNPCL4, HNRNPD, HNRNPDL, HNRNPF, HNRNPH1, HNRNPH3, HNRNPK, HNRNPL, HNRNPM, HNRNPR, HNRNPU, HNRNPUL1, HNRNPUL2, HP1BP3, HSD17B10, HSP90AA1, HSP90AA4P, HSP90AB1, HSP90AB3P, HSP90B1, HSP90B2P, HSPA1L,
HSPA4, HSPA4L, HSPA5, HSPA8, HSPA9, HSPB1, HSPD1, HSPE1, HSPH1, HTRA2, IARS1, IGF2BP1, IGF2BP2, IGF2BP3, ILF2, ILF3, IQGAP1, ITCH, ITGB4, IVNS1ABP, JUP, KARS1, KHSRP, KIAA1217, KIF1B,
KLHL8, KNOP1, KPNA1, KPNA3, KPNA4, KRT1, KRT10, KRT13, KRT14, KRT15, KRT16, KRT17, KRT2, KRT5, KRT6A, KRT6B, KRT6C, KRT7, KRT75, KRT76, KRT9, KYAT3, LAMA3, LAMB3, LAMC2,
LARP1, LARP4, LARP4B, LAS1L, LDLR, LGALS3BP, LIG3, LMNA, LTV1, LUC7L, LUC7L2, LUC7L3, LYAR, MACF1, MAP7D1, MARK2, MATR3, MCC, MCF2L, METTL16, MICAL3, MICU2, MMP2, MNDA, MOV10,
MPP2, MRPL1, MRPL11, MRPL15, MRPL21, MRPL22, MRPL24, MRPL37, MRPL38, MRPL39, MRPL40, MRPL43, MRPL53, MRPL54, MRPS11, MRPS18B, MRPS22, MRPS23, MRPS27, MRPS28, MRPS31, MRPS35, MRPS5, MRPS9, MRTO4,
MSI2, MTDH, MTHFD1, MTREX, MVP, MYBBP1A, MYL6B, MYL9, MYO18A, NAP1L1, NAT10, NAV3, NCBP1, NCBP3, NCKAP1, NEMF, NGDN, NIFK, NKRF, NOL7, NOM1, NONO, NOP2, NOP56, NOP58,
NPM1, NQO2, NRAP, NSA2, NSUN2, NUCLEOLIN, NUDT21, NUFIP2, NUMB, NUSAP1, NXF1, OGDH, OLA1, OSBPL3, P3H1, P4HA1, P4HB, PA2G4, PABPC1, PABPC3, PABPC4, PABPN1, PAIP2, PAK1IP1, PAN3,
PARN, PARP1, PARP4, PCBP1, PCBP2, PCM1, PCNA, PDCD6, PDE4DIP, PDHB, PDIA6, PDXK, PELP1, PER1, PER2, PES1, PFDN2, PHGDH, PIP5K1C, PJA2, PKM, PLEC, PLOD1, PLOD3, PNO1,
PNPT1, POLDIP2, POLR1A, POLR1B, POLR1C, POLR1G, POLR2A, POLRMT, POP1, PPAN, PPAN-P2RY11, PPIA, PPP2CA, PPP6R3, PRDM11, PRKACA, PRKAR2A, PRKDC, PRKRA, PRMT1, PRP4K, PRPF19, PRPF3, PRPF31, PRPF38B,
PRPF4, PRPF6, PRRC2C, PRSS1, PRSS2, PRSS3, PRSS3P2, PSMC2, PSMC5, PSMD5, PTBP1, PTPRF, PUF60, PURA, PURB, PWP1, PYGB, PYHIN1, PYM1, QDPR, RACK1, RAMAC, RAMACL, RANBP10, RARS1,
RASAL2, RBFOX2, RBM10, RBM28, RBM34, RBM39, RBM4, RBM47, RBM4B, RBM6, RBM7, RCL1, RCN2, RESF1, RFC1, RFC2, RIOX1, RNMT, RO60, RPF2, RPL10A, RPL10L, RPL11, RPL12, RPL13,
RPL13A, RPL14, RPL15, RPL18, RPL18A, RPL19, RPL22, RPL22L1, RPL23, RPL23A, RPL24, RPL27, RPL27A, RPL28, RPL3, RPL30, RPL31, RPL34, RPL35A, RPL36, RPL37A, RPL37AP8, RPL38, RPL4, RPL5,
RPL6, RPL7A, RPL7L1, RPL8, RPL9, RPLP0, RPLP0P6, RPLP1, RPLP2, RPN1, RPS10, RPS13, RPS14, RPS15, RPS15A, RPS16, RPS17, RPS19, RPS2, RPS20, RPS21, RPS23, RPS24, RPS25, RPS27,
RPS28, RPS3, RPS3A, RPS4X, RPS5, RPS6, RPS7, RPS8, RPS9, RRBP1, RRP12, RRP15, RRP1B, RRP8, RRS1, RSL1D1, RTCA, RTCB, RTRAF, RUVBL1, RUVBL2, SACK1A, SACK1H, SAFB2, SART1,
SART3, SAV1, SCAF4, SCRIB, SDAD1, SEC16A, SEC23A, SEC23B, SEC24B, SEC24C, SEC31A, SERBP1, SF3A1, SF3A3, SF3B1, SF3B2, SF3B3, SF3B4, SF3B5, SF3B6, SFPQ, SGPL1, SLC1A5, SLC25A5, SLC7A5,
SLTM, SLX9, SMARCA2, SMARCA4, SMARCA5, SMARCB1, SMARCC1, SMARCC2, SMARCE1, SND1, SNRNP200, SNRNP40, SNRNP70, SNRPA, SNRPB, SNRPC, SNRPD1, SNRPD2, SNRPD3, SNRPE, SNRPF, SNRPG, SNRPGP15, SNX24, SNX9,
SON, SPAG9, SPTAN1, SPTBN1, SQOR, SRP14, SRP72, SRPK1, SRPK2, SRRM1, SRRM2, SRRT, SRSF1, SRSF10, SRSF2, SRSF3, SRSF4, SRSF5, SRSF6, SRSF7, SRSF9, SSB, SSBP1, SSR1, SSR4,
SSRP1, STAU1, STIP1, STK4, STRAP, STRBP, STUB1, SUPT5H, SUPV3L1, SYNCRIP, TAF15, TARDBP, TBL2, TCP1, TDRD3, TEX10, TFAM, TFG, THRAP3, TIA1, TIAL1, TIMM50, TJP1, TJP2, TMEM40,
TMF1, TMX3, TNRC6A, TNRC6B, TOE1, TOP1, TOP2B, TP53BP1, TPP1, TPR, TPTEP2-CSNK1E, TRA2A, TRA2B, TRIM21, TRIM25, TRIM28, TRIM3, TRIM56, TRIM7, TRIP10, TRIP12, TRMT112, TRMT1L, TRMT6, TRMT61A,
TSLIG3A, TSR1, TTN, TUBA1A, TUBA1C, TUBA4A, TUBB, TUBB1, TUBB2A, TUBB3, TUBB4B, TUBB6, TUFM, U2AF1, U2AF2, U2SURP, UACA, UBE2B, UGGT1, UNC45A, UPF1, UPF2, USP10, USP9X, VCP,
VPS13B, VPS13D, WDR26, WDR5, WDR6, WDR77, WDR82, WWP2, XPC, XPOT, XRCC1, XRCC5, XRCC6, XRN1, XRN2, YBX1, YBX3, YTHDC2, YTHDF1, YTHDF3, YWHAE, YWHAH, YWHAZ, ZC3H15, ZC3H18,
ZC3H4, ZC3H7B, ZC3HAV1, ZCCHC8, ZFC3H1, ZNF618, ZNF638, ZNF672, ZNF76, ZNF770, ZRANB2, ZSWIM8
